GO term: cartilage development
Species: Bos taurus
Database: Gene Ontology annotations
Description: The process whose specific outcome is the progression of a cartilage element over time, from its formation to the mature structure. Cartilage elements are skeletal elements that consist of connective tissue dominated by extracellular matrix containing collagen type II and large amounts of proteoglycan, particularly chondroitin sulfate.
Identifier: GO:0051216
Synonyms: cartilage biogenesis; cartilage biosynthesis; cartilage element development; cartilage formation; cartilage organ development; chondrogenesis
Parent terms: is a animal organ development; part of skeletal system development; part of connective tissue development
Child terms with annotated genes: cartilage condensation (1); chondrocyte differentiation (27); cartilage development involved in endochondral bone morphogenesis (7); chondroblast differentiation (3); articular cartilage development (3)
Aspect: biological process
Evidence codes: IBA biological aspect of ancestor; IEA electronic annotation; ISS sequence or structural similarity

Genes annotated directly (5):
- COL11A2 (collagen type XI alpha 2 chain): involved in, IBA
- DDRGK1 (DDRGK domain containing 1): involved in, IEA; IBA
- HYAL1 (hyaluronidase 1): involved in, IEA; ISS
- HYAL2 (hyaluronidase 2): involved in, ISS
- SULF1 (sulfatase 1): involved in, ISS; IEA

Genes annotated directly: involved in, IEA (11):
CD44, CREB3L2, FGFR3, HYAL3, ITGB8, NFIA, NOG, PKD1, SNORC, SULF2, TRIP11

Further genes annotated to more specific terms (32):
ADAMTS12, AMELX, ANXA6, ATF2, BMP4, BMPR1B, BMPR2, CER1, COL2A1, EPYC, FGF2, FGF4, GDF5, GPLD1, HMGA2, HOXA11, MEF2C, MUSTN1, NFIB, NPPC, OGN, OPTC, OSR1, RARG, RB1,
SCX, SLC26A2, SNX19, SOX9, TGFB1, WNT2B, WNT5B
